Organism: Homo sapiens
Source: DSigDB
Evidence: text mining of abstracts

Genes named with it (3):
- AQP1 (aquaporin 1 (Colton blood group)): PMID 23928349, 23421749, 24069359, 22302478, 22302478
- IL10 (interleukin 10): PMID 24550335, 21920365, 21390155, 20633260, 20502630, 25032977
- PRDX2 (peroxiredoxin 2): PMID 21629719, 21584185, 21646479, 22489166, 24312377, 20840452

Compound: ANTIMONY
